Organism: Homo sapiens
Source: ChEA3 tissue library, pancreas
Content: genes co-expressed with the factor in samples of this tissue

Co-expressed genes (300):
SYT7, IDS, CRMP1, JAZF1, SCAMP5, ANKH, SCG3, MAP6, ATP6V0A1, FMN2, UBE2QL1, KCNH2, RCAN2, CPLX2, SYT11, EPB41L3, PTPRN, KIAA0408, NKX6-1, RP3-403A15.5, SYN1, FOXO1, LDLRAP1, UBL3, MEF2A,
SLC23A2, DIP2C, GNAO1, CERK, MYO1D, TMEM179, RUNDC3A, TMOD1, MARCHF8, ZBTB4, NFASC, GNAS, MFSD6, GNG2, TUNAR, LONRF2, INA, CDK5R2, SNAP91, ARHGAP44, RCAN3, TEF, SIK3, MAFB, TERF2IP,
ELAPOR1, LMO2, SYBU, SMPD1, STXBP1, NRCAM, MPP2, RAB39B, MXRA7, IQSEC3, PGBD5, TOX, PPM1L, TMX4, NR3C2, PCSK2, RTN1, UNC13A, KIF5C, VPS37A, SHISAL1, SLC6A17, ATP6V1B2, GGA2, RAPH1,
WASL, VWA7, SLC8A2, PAX6, MAPRE3, FAM222A, FOXJ3, ARMCX4, BACE1, PNMA1, TMOD2, ZMIZ1, PTPRN2, GABRB3, SEPTIN3, BSN, CREBL2, TMCC3, PGRMC2, AMIGO1, ITM2B, PARM1, RNF6, ZMYND11, KIF5A,
KIF13A, UCN3, SMARCA2, SOWAHA, LRRC4, SNX29, SH3GL2, DYNLL2, CACNG5, PCDHB4, PCDHGA2, CACNA2D2, TMEM63C, SYT13, MTSS1, SEC24D, ABHD2, SCARB2, KCNMA1, RAB27A, PHF2, MTUS2, MTMR3, PLCXD3, CAND2,
NUDT3, RAI2, HLF, RNF19B, HIPK1, SIK2, TCEAL2, SLC7A8, CDK5R1, FBXO25, SOBP, MRFAP1, GAD2, CLU, XKR7, LINGO4, MAP3K2, ST8SIA3, RASSF5, HABP4, PAPSS2, CDH22, BMI1, KCND3, UBE2J1,
BCL2L2, SLC6A6, TPD52, MRGPRE, CREB3L2, OLFM1, RASGRF1, VWA5A, ENPP2, AKAP11, BICRAL, ADCY1, MYT1, USP2, PJA2, MEIS2, ARL15, CALM1, ZNF853, EPM2AIP1, PPP2CB, KLHDC8A, TSPAN7, TGOLN2, GPR27,
AFF1, NAT16, GPRASP1, PRDM4, ZHX1, MEGF9, TMEM178B, GNG4, DNAJC6, PNMA2, TXNDC11, KIAA0319, SH3GLB1, IQSEC1, JAK1, NAP1L2, ZHX3, MARK1, ZCCHC18, NCKAP1, SETBP1, SHISA6, DPP8, LHFPL4, PCDHB7,
APBA1, SEZ6, LIMCH1, GPRASP3, DACH1, CRTC3, SLC4A10, SEMA6D, SEC11C, GOLM2, TCEAL3, TBC1D9, NR3C1, KLF11, YPEL2, KCNK3, SCG2, SUSD6, CYB561D1, HS6ST3, LGI3, ZNF664, PPP1R3F, MAP2, PGR,
RYBP, CELF3, BPNT2, PKD2, NR1D2, BCOR, HMGCLL1, CMTM4, CNRIP1, PDE8B, MADD, GNAQ, MAPK8IP2, ARHGEF37, CPEB4, PRR18, CAMK2N2, CERKL, ARPP19, CLGN, EIF4E3, PITPNC1, NAP1L5, TRIM9, RGL1,
PPP3CB, NUDT9, INSM1, RORC, TMEM150C, WDR37, MAPK8IP1, ADCYAP1, CD93, MAGEE1, GALNT8, CNIH2, PCDHB10, CDS2, KIF3B, MTCL3, APLP1, ABCG1, GPRIN1, SOS2, PDZD8, SPRYD3, NOL4, SAP30L, GRIK5,
SARAF, ZFP28, KLHDC10, GPX3, BCL2L11, AC010980.2, TMED8, UBR3, EFCC1, INS, RGS9, PCDHB16, ATOSA, MGAT4A, SLC7A2, RXFP3, SYT4, PDZRN3, MAN1C1, ZC3H7A, SYP, CYP2U1, GPRIN3, SESN1, ANKRD34C

Transcription factor: TSHZ1 (teashirt zinc finger homeobox 1)
